GO term: DRM complex
Species: Gallus gallus
Database: Gene Ontology annotations
Description: A transcriptional repressor complex that contains the lin-9, lin-35, lin-37, lin-52, lin-53, lin-5is involved in 4-, dpl-1 and efl-1 proteins, and is involved in cell fate specification.
Identifier: GO:0070176
Synonyms: DP/Rb/MuvB
Parent terms: is a RNA polymerase II transcription repressor complex
Aspect: cellular component
Evidence codes: IEA electronic annotation

Genes annotated directly (1):
- LIN52 (lin-52 DREAM MuvB core complex component): part of, IEA
